sensory perception of light stimulus
Homo sapiens, Harmonizome dataset GO Biological Process Annotations 2015

The series of events required for an organism to receive a sensory light stimulus, convert it to a molecular signal, and recognize and characterize the signal. This is a neurological process. (Gene Ontology, GO_0050953)

Link: http://amigo.geneontology.org/amigo/term/GO:0050953
Set type: biological process

Genes (189):
CRYGC, RPGR, MKKS, IMPG2, PPEF2, PPT1, MYO9A, POU4F3, RP1, USH1G, GUCY2D, CDH23, EYA3, PCDH15, IRX5, EPAS1, BBS9, VAX2, CRX, PRCD, DHRS3, CACNA1F, GUCA1C, RDH5, LAMB2,
CRYBB1, CLN8, BFSP2, BBS2, LAMC3, USH1C, NDP, KERA, OPA3, ATXN7, SPATA7, BBS1, BBS4, ZIC2, GNAT2, CHRNB2, CLRN1, CNGB3, PRR4, RGR, KCNJ10, RS1, UNC119, USH2A, CHM,
RD3, AOC2, GNAT1, RHO, GJA8, GJA3, CNNM4, GUCA1B, TYR, SIX3, TULP2, EFEMP1, DLL4, RAX2, PDE6C, MIP, RPE65, PDC, CRYGB, GPR179, CRYBA1, TRPM1, WDR36, CRYGA, GUCA1A,
PDE6D, IMPG1, SIX6, SFRP5, PDCL, NXNL2, RAX, PCARE, RRH, MYO5A, RP2, GABRR2, WHRN, COL2A1, PAX6, ROM1, OPN1SW, EYA4, BBS5, NR2E3, RDH12, CNGB1, RABGGTA, BEST1, CYP1B1,
GJC1, COL1A1, SLC45A2, FAM161A, CRYBB2, PDE6A, RABGGTB, NYX, GRK7, CRYBA4, MYO3A, RIMS1, TGFBI, CRYBB3, CDH3, AIPL1, ARL6, COL18A1, OPA1, OPN4, EML2, PAX2, RGS16, GPR143, CYP4V2,
OPN5, MYO3B, ABLIM1, OCLM, ABCC6, BBS7, PITPNA, GLRA1, SAG, COL11A1, CNGA1, BBS10, GRM8, CACNB2, SLITRK6, ADGRV1, RGS9, RBP3, VSX1, CNGA3, CRYZ, PDE6H, POU6F2, MYO7A, LUM,
NRL, SLC24A1, FSCN2, GRK1, SLC24A2, LRAT, KIFC3, GLRB, GUCY2F, NR2E1, TH, NOB1, TACSTD2, ARR3, RPGRIP1, PDE6G, RDH8, TIMP3, GJD2, RCVRN, VSX2, ZNF513, KRT12, DNAJC19, WFS1,
PDE6B, PRPH2, RDH10, CABP4, ABCA4, HPS1, SOX14, RLBP1, HMCN1, OAT, CRYGD, TULP1, CLN6, CLDN19
